Organism: Bos taurus
Source: Gene Ontology annotations
Aspect: cellular component
Evidence codes: IEA electronic annotation

Genes annotated directly: located in, IEA (6):
- CHMP1B (charged multivesicular body protein 1B)
- CHMP3 (charged multivesicular body protein 3)
- CHMP4A (charged multivesicular body protein 4A)
- CHMP4C (charged multivesicular body protein 4C)
- CHMP5 (charged multivesicular body protein 5)
- CHMP6 (charged multivesicular body protein 6)

GO term: amphisome membrane
Any membrane that is part of an amphisome.
Identifier: GO:1904930
Parent terms: is a autophagosome membrane; part of amphisome
